Organism: Homo sapiens
Source: DSigDB
Evidence: PubChem bioassay activity

Targets (1):
- AR (androgen receptor): AR Potency (uM) 8.97274 uM

Compound: sodium tetradecyl sulfate
